Organism: Caenorhabditis elegans
Source: WormEnrichr library GO Molecular Function GeneRIF
Set type: genes linked to the term through PubMed papers that mention both

Genes (32):
cdc-37, cdc-42, cdk-8, cgef-1, chin-1, clp-1, cyk-4, dlk-1, dpy-21, drh-1, drh-3, gcy-28, gld-2, gld-4, hif-1, ire-1, kin-1, laf-1, let-502, mcp-1, ndx-2, rhgf-2, rpm-1, sar-1, scd-2,
sea-2, sphk-1, tax-2, tax-4, unc-40, unc-6, vav-1

Gene list: nucleotide kinase activity (GO:0019201)
